microRNA set: Neoplasms squamous cell
Species: Homo sapiens
Database: miEAA, MNDR precursor

microRNAs (388):
hsa-let-7g, hsa-let-7i, hsa-mir-100, hsa-mir-106a, hsa-mir-106b, hsa-mir-107, hsa-mir-10a, hsa-mir-10b, hsa-mir-1179, hsa-mir-1180, hsa-mir-1181, hsa-mir-1183, hsa-mir-1202, hsa-mir-1207, hsa-mir-122, hsa-mir-1224, hsa-mir-1227, hsa-mir-1228, hsa-mir-1229, hsa-mir-1231, hsa-mir-1234, hsa-mir-1236, hsa-mir-1245a, hsa-mir-1245b, hsa-mir-1246,
hsa-mir-1247, hsa-mir-1249, hsa-mir-1256, hsa-mir-1258, hsa-mir-125a, hsa-mir-126, hsa-mir-1260a, hsa-mir-1266, hsa-mir-127, hsa-mir-1271, hsa-mir-1273c, hsa-mir-1275, hsa-mir-1286, hsa-mir-1287, hsa-mir-1290, hsa-mir-1293, hsa-mir-1296, hsa-mir-1297, hsa-mir-1299, hsa-mir-1301, hsa-mir-1303, hsa-mir-1305, hsa-mir-130a, hsa-mir-130b, hsa-mir-132,
hsa-mir-1322, hsa-mir-1323, hsa-mir-134, hsa-mir-136, hsa-mir-137, hsa-mir-139, hsa-mir-140, hsa-mir-141, hsa-mir-142, hsa-mir-143, hsa-mir-144, hsa-mir-145, hsa-mir-1469, hsa-mir-146a, hsa-mir-1471, hsa-mir-147a, hsa-mir-147b, hsa-mir-148a, hsa-mir-148b, hsa-mir-150, hsa-mir-151a, hsa-mir-151b, hsa-mir-152, hsa-mir-154, hsa-mir-155,
hsa-mir-15a, hsa-mir-15b, hsa-mir-17, hsa-mir-182, hsa-mir-1827, hsa-mir-183, hsa-mir-184, hsa-mir-185, hsa-mir-186, hsa-mir-187, hsa-mir-188, hsa-mir-18a, hsa-mir-18b, hsa-mir-1909, hsa-mir-190a, hsa-mir-190b, hsa-mir-191, hsa-mir-1915, hsa-mir-192, hsa-mir-193a, hsa-mir-193b, hsa-mir-195, hsa-mir-196b, hsa-mir-198, hsa-mir-199b,
hsa-mir-19a, hsa-mir-200a, hsa-mir-200b, hsa-mir-200c, hsa-mir-202, hsa-mir-204, hsa-mir-205, hsa-mir-206, hsa-mir-208a, hsa-mir-208b, hsa-mir-20a, hsa-mir-20b, hsa-mir-211, hsa-mir-2110, hsa-mir-215, hsa-mir-216a, hsa-mir-216b, hsa-mir-217, hsa-mir-22, hsa-mir-223, hsa-mir-2355, hsa-mir-26b, hsa-mir-27a, hsa-mir-27b, hsa-mir-28,
hsa-mir-2861, hsa-mir-296, hsa-mir-297, hsa-mir-298, hsa-mir-299, hsa-mir-29a, hsa-mir-29c, hsa-mir-300, hsa-mir-301a, hsa-mir-301b, hsa-mir-302a, hsa-mir-302b, hsa-mir-302c, hsa-mir-302d, hsa-mir-302e, hsa-mir-302f, hsa-mir-30a, hsa-mir-30b, hsa-mir-30d, hsa-mir-30e, hsa-mir-31, hsa-mir-3148, hsa-mir-3151, hsa-mir-3163, hsa-mir-3186,
hsa-mir-3196, hsa-mir-32, hsa-mir-320a, hsa-mir-320e, hsa-mir-323a, hsa-mir-323b, hsa-mir-324, hsa-mir-325, hsa-mir-326, hsa-mir-328, hsa-mir-330, hsa-mir-331, hsa-mir-335, hsa-mir-337, hsa-mir-339, hsa-mir-33a, hsa-mir-33b, hsa-mir-340, hsa-mir-342, hsa-mir-345, hsa-mir-346, hsa-mir-34b, hsa-mir-34c, hsa-mir-362, hsa-mir-363,
hsa-mir-365a, hsa-mir-365b, hsa-mir-367, hsa-mir-369, hsa-mir-370, hsa-mir-371a, hsa-mir-372, hsa-mir-373, hsa-mir-374a, hsa-mir-374b, hsa-mir-375, hsa-mir-376b, hsa-mir-376c, hsa-mir-377, hsa-mir-378b, hsa-mir-378c, hsa-mir-378e, hsa-mir-378f, hsa-mir-378g, hsa-mir-378h, hsa-mir-378i, hsa-mir-379, hsa-mir-381, hsa-mir-382, hsa-mir-383,
hsa-mir-384, hsa-mir-3940, hsa-mir-409, hsa-mir-410, hsa-mir-411, hsa-mir-421, hsa-mir-422a, hsa-mir-423, hsa-mir-424, hsa-mir-425, hsa-mir-4257, hsa-mir-429, hsa-mir-4306, hsa-mir-431, hsa-mir-432, hsa-mir-433, hsa-mir-448, hsa-mir-449a, hsa-mir-449b, hsa-mir-449c, hsa-mir-450b, hsa-mir-451a, hsa-mir-451b, hsa-mir-452, hsa-mir-454,
hsa-mir-455, hsa-mir-483, hsa-mir-484, hsa-mir-485, hsa-mir-487a, hsa-mir-487b, hsa-mir-488, hsa-mir-490, hsa-mir-491, hsa-mir-492, hsa-mir-493, hsa-mir-494, hsa-mir-495, hsa-mir-497, hsa-mir-498, hsa-mir-499a, hsa-mir-499b, hsa-mir-500a, hsa-mir-500b, hsa-mir-501, hsa-mir-502, hsa-mir-503, hsa-mir-504, hsa-mir-505, hsa-mir-506,
hsa-mir-507, hsa-mir-508, hsa-mir-510, hsa-mir-511, hsa-mir-513b, hsa-mir-513c, hsa-mir-517a, hsa-mir-517c, hsa-mir-518b, hsa-mir-518c, hsa-mir-518e, hsa-mir-518f, hsa-mir-519b, hsa-mir-519c, hsa-mir-519d, hsa-mir-519e, hsa-mir-520a, hsa-mir-520b, hsa-mir-520c, hsa-mir-520d, hsa-mir-520e, hsa-mir-520f, hsa-mir-520g, hsa-mir-522, hsa-mir-523,
hsa-mir-524, hsa-mir-525, hsa-mir-526b, hsa-mir-527, hsa-mir-532, hsa-mir-539, hsa-mir-542, hsa-mir-544a, hsa-mir-544b, hsa-mir-545, hsa-mir-548b, hsa-mir-548c, hsa-mir-551a, hsa-mir-552, hsa-mir-557, hsa-mir-561, hsa-mir-564, hsa-mir-567, hsa-mir-569, hsa-mir-570, hsa-mir-571, hsa-mir-572, hsa-mir-574, hsa-mir-575, hsa-mir-577,
hsa-mir-582, hsa-mir-583, hsa-mir-584, hsa-mir-589, hsa-mir-590, hsa-mir-591, hsa-mir-592, hsa-mir-593, hsa-mir-595, hsa-mir-596, hsa-mir-598, hsa-mir-599, hsa-mir-600, hsa-mir-601, hsa-mir-602, hsa-mir-603, hsa-mir-605, hsa-mir-608, hsa-mir-610, hsa-mir-611, hsa-mir-612, hsa-mir-614, hsa-mir-615, hsa-mir-616, hsa-mir-617,
hsa-mir-619, hsa-mir-621, hsa-mir-622, hsa-mir-624, hsa-mir-625, hsa-mir-627, hsa-mir-628, hsa-mir-629, hsa-mir-630, hsa-mir-632, hsa-mir-633, hsa-mir-635, hsa-mir-636, hsa-mir-637, hsa-mir-638, hsa-mir-640, hsa-mir-641, hsa-mir-642a, hsa-mir-642b, hsa-mir-646, hsa-mir-647, hsa-mir-648, hsa-mir-650, hsa-mir-652, hsa-mir-654,
hsa-mir-655, hsa-mir-657, hsa-mir-658, hsa-mir-659, hsa-mir-660, hsa-mir-661, hsa-mir-662, hsa-mir-663a, hsa-mir-663b, hsa-mir-668, hsa-mir-671, hsa-mir-675, hsa-mir-708, hsa-mir-711, hsa-mir-718, hsa-mir-744, hsa-mir-758, hsa-mir-760, hsa-mir-765, hsa-mir-766, hsa-mir-767, hsa-mir-769, hsa-mir-873, hsa-mir-874, hsa-mir-885,
hsa-mir-922, hsa-mir-92b, hsa-mir-93, hsa-mir-933, hsa-mir-935, hsa-mir-938, hsa-mir-942, hsa-mir-944, hsa-mir-95, hsa-mir-96, hsa-mir-98, hsa-mir-99a, hsa-mir-99b
